Therapeutic Target Database, successful target

Drugs by highest clinical status
Approved: Lurbinectedin
Phase 2: Brostallicin (inhibitor)
Investigative: Di-imidazole lexitropsin (binder (minor groove binder)); Duocarmycin (breaker); Netropsin (binder (minor groove binder)); Distamycin A (binder (minor groove binder))


Target: Human Deoxyribonucleic acid minor groove (hDNA min)
